OLIG2 (oligodendrocyte transcription factor 2)
Homo sapiens, ChEA3 tissue library, lymphatic

Content: genes co-expressed with the factor in samples of this tissue

Co-expressed genes (300):
TRAV9-1 RP11-203I16.7 CRYGA RPS27AP14 APOOP4 SUMO2P13 MAGEB18 RP4-761I2.5 MPC1L RP11-428I12.1 GS1-124K5.9 CTD-2267D19.4 RP11-376N17.4 RP1-85D24.4 RP11-435I3.1 P2RY4 RP11-56P9.6 AC090018.1 RP11-642E20.3 MARK3P3 GLULP6 CLUHP6 RP11-12A20.8 TRBV26OR9-2 OR2L2
RP11-467I20.5 SLC4A1APP2 MROH4P NUS1P3 ACTR3BP3 RP11-361M10.4 FAM47C KBTBD13 RP4-724P12.1 HMGB1P36 CYCSP4 RP6-99M1.1 TOMM20P4 RPL7AP12 TPM3P3 RP11-48B3.2 MIPEPP2 RP11-266E8.2 E2F4P1 LCE5A ALG1L14P RP11-60C6.8 AC007016.3 RP11-184I16.3 RP11-1082L8.1
ELOCP22 RP11-510I6.2 RP11-1G11.2 RPL36AP35 RP11-734E19.1 RPL5P7 AL672296.1 SDAD1P4 PPP1R14BP2 CA5AP1 AC243790.1 MTND2P32 RP3-467N11.2 PRKAR1AP1 CD24P4 RPS5P7 LRRC3C RP11-374M1.10 TRBV6-9 RP11-91J3.1 RPS6P16 PHOX2B IFIT1B RPL35AP21 RP11-528A10.1
RP11-618I10.3 RPS4XP10 CTC-505O3.1 U82695.5 RP4-682E18.1 RP11-236P24.1 RP11-115A15.2 SEPHS1P1 RPS27P20 AP000357.4 RP11-301A5.2 GSX1 RP11-252I14.1 RP11-346J10.3 CTC-398G3.1 REXO1L2P OR7E148P UPF3AP1 AC099535.4 RP11-333A23.1 RPL37P25 FKBP6 C1DP5 HTR4 RPL7P35
LRRC52 RP11-25H11.1 RPL29P22 RP11-311B14.1 RP11-578F21.2 RP11-451F14.1 BAK1P1 CALM1P2 CTD-2320J21.1 RPS20P32 RPL23AP91 GAPDHP70 RP11-289K10.1 IGHVII-22-1 RP11-315D13.1 APOOP5 AC105399.2 UCMA AC108059.4 MTND5P1 VN1R104P ATP5PDP2 HMGB1P48 RP11-671M22.4 TUBG1P
AC004461.4 RPEP4 RP11-115A14.1 PGAM4P1 RP11-466F5.4 AC090286.2 CTD-2583A14.1 RP11-529G21.3 PDE4DIPP1 PSMA2P3 RP11-385M4.2 CTB-70D19.1 CTC-428G20.1 RPL9P25 LAIR2 PAX7 COL20A1 UBE3AP2 RP11-12M9.3 PRSS3P5 AC080002.1 AIMP1P2 HSPA8P15 MAGEE2 CST5
MTCO3P40 DNAJB1P1 ATP5F1AP1 OR3A1 RPL17P25 AC005522.6 RP11-206F17.2 TECRP2 AC007560.1 RP11-453D16.2 EIF2S2P3 ZNF648 RP11-251G23.2 TGM4 POU5F1P5 CTA-313A17.2 RP11-71C5.2 KRT8P21 ME2P1 SPACA3 RP3-348I23.3 AMER3 DDX39BP2 KRT18P4 CA7
NANOGP5 ENPP7P6 BCRP3 RP11-163G10.2 AC012358.4 AC002310.13 RP11-555K12.1 RPL3P10 KCNG3 CTD-2325A15.3 GNL3LP1 MTND6P21 RPS15AP9 CTAGE9 RPL5P25 ENO1P1 RP11-1365D11.1 RPL31P52 H1-7 KRT18P51 AC090804.1 CCDC184 RP11-116B19.2 RP11-624D20.1 RP11-629F19.1
RP1-102G20.4 EIF4A2P1 TSPY5P GIMAP7 SCML2P2 PPIAP6 SLC2A3P4 OR2L8 IGBP1P4 RP11-120J4.1 MARK2P4 FRG1DP MTCO3P20 AC008155.2 SPATA22 RP11-325P15.2 KRT8P22 RP11-958N24.2 SPIN2B EDARADD RP11-1H15.1 RP11-477G18.1 HNRNPA1P1 CTB-47B8.1 TPRKBP2
SDR16C6P RPS6KA3 LRRC37A14P BCAS2P1 SPAG8 CHCHD4P2 CH17-39B16.5 DGKZP1 HMGB1P17 AC025750.7 SLC68A2P RP11-690C23.3 PRR35 RP11-73B8.1 BTF3P11 MTCO1P14 GLRA4 RP11-361M10.3 RP11-409K20.7 BNIP3P29 COX4I1P2 RPL31P33 OPN5 FKBP4P6 OR52N1
CTD-2184D3.1 AC079250.1 RPL30P11 RP11-108N13.1 RP11-586E1.1 UCP3 RP11-667F9.1 RP11-419M24.4 RP11-317B7.2 PTGES3P2 OR6M1 METTL23 AC005752.10 RP11-511I11.2 RPL21P10 RP11-477J21.2 STAC C1orf174 RP11-366M4.1 CH507-9B2.4 CD7 CCNI2 TRBV5-8 ERICH6B RP11-483K5.2
PRPF19P1 USP50 ACTR6 RPS10P18 NLGN3 PDE4D RP11-1094M14.8 RP4-641G12.3 HCG4B ZNF619 OR7M1P KRT35 CALM1P1 RPS7P8 PTGER4P3 RP11-403I13.10 TCP1P1 GMCL1 MOAP1 AP000343.1 RP11-366M4.2 FKBP1AP2 RORA PHKA1P1 RP11-167N4.4
